Organism: Mus musculus
Source: Gene Ontology annotations
Aspect: cellular component
Evidence codes: IBA biological aspect of ancestor; IDA direct assay; IEA electronic annotation; ISO sequence orthology; ISS sequence or structural similarity

Genes annotated directly (26):
- Cldn1 (claudin 1): located in, IDA (part of brain microvascular endothelial cell) PMID:30734065; IEA; ISO
- Cldn10 (claudin 10): located in, IDA PMID:19383724; IDA PMID:20460438; IEA; ISO
- Cldn11 (claudin 11): located in, IDA (part of brain microvascular endothelial cell) PMID:30734065; IEA; ISO
- Cldn12 (claudin 12): located in, IDA (part of brain microvascular endothelial cell) PMID:30734065
- Cldn15 (claudin 15): located in, IDA PMID:23089202; IEA; ISO
- Cldn16 (claudin 16): located in, ISS; IEA; ISO
- Cldn17 (claudin 17): located in, IDA PMID:22402829; IEA; ISO
- Cldn18 (claudin 18): located in, IDA PMID:22079592
- Cldn2 (claudin 2): located in, IDA PMID:12432083; IDA PMID:23089202; IEA; ISO
- Cldn3 (claudin 3): located in, IDA PMID:24588076; IDA PMID:36008380; IEA; ISO
- Cldn4 (claudin 4): located in, IDA (part of brain microvascular endothelial cell) PMID:30734065; IEA; ISO
- Cldn5 (claudin 5): located in, IDA (part of brain microvascular endothelial cell) PMID:30734065; IEA; ISO
- Cldnd1 (claudin domain containing 1): located in, ISS; IEA; ISO
- Crb3 (crumbs family member 3): is active in, IDA PMID:14718572; IEA
- Dsg3 (desmoglein 3): located in, ISS
- Ildr1 (immunoglobulin-like domain containing receptor 1): located in, IDA PMID:23239027; IEA; ISO
- Ildr2 (immunoglobulin-like domain containing receptor 2): located in, IDA PMID:23239027
- Jam2: is active in, IBA | located in, IDA PMID:15372036
- Lsr (lipolysis stimulated lipoprotein receptor): located in, IDA PMID:23239027; ISO
- Luzp1 (leucine zipper protein 1): located in, IDA PMID:33346378
- Magi3 (membrane associated guanylate kinase, WW and PDZ domain containing 3): is active in, IEA
- Marveld2 (MARVEL (membrane-associating) domain containing 2): located in, IDA PMID:23239027; IEA; ISO
- Ocln (occludin): located in, IDA PMID:23239027; IDA (part of brain microvascular endothelial cell) PMID:30734065; IEA; ISO
- Patj (PATJ, crumbs cell polarity complex component): located in, ISS
- Tjp1: located in, IDA PMID:24588076; IDA PMID:24889144; IDA (part of brain microvascular endothelial cell) PMID:30734065; IDA (part of blastocyst) PMID:34166821; 2 more
- Tjp2: located in, IDA PMID:24889144; IDA (part of blastocyst) PMID:34166821; IEA

Genes annotated directly: located in, ISO (5):
Cldn13, Ctnnb1, Map3k1, Atp7b, Afdn

Genes annotated directly: located in, IEA; ISO (8):
Gja1 Actb Cldn25 Cldn19 Jam3 Cldn20 F11r Epha2

Genes annotated directly: located in, IEA (8):
Cldn14, Cldn22, Cldn24, Cldn6, Cldn7, Cldn8, Cldn9, Tjp3

Further genes annotated to more specific terms (116):
Rapgef2, Cldn34b3, Magi2, Cyth3, Vasp, Fzd5, Popdc2, Usp53, Vapa, Ect2, Pard3b, Cdh5, Pmp22, Arhgap17, Ccdc85c, Tbcd, Yap1, Mapk15, Sh3bp1, Gm1123, Cldn34c4, C1qtnf5, Mpp7, Pof1b, Lin7a,
Aoc1, Lin7c, Eppk1, Cldn34c6, Dlg1, Cyth2, Cldn23, Nfasc, Cgnl1, Cldn34c1, Pard3, Cyth1, Rap2b, Pdcd6ip, Cldn34a, Samt4, Wwtr1, Tgfbr1, Micall2, Popdc3, Shroom2, Strn, Apc, Samt3, Adcyap1r1,
Cldn34c2, Frmd4a, Cxadr, Igsf5, Jaml, Nphp1, Dlg3, Prkci, Traf4, Arhgef2, Magi1, Cldn34c5, Frmpd2, Mtdh, Cldn34d, Cntnap1, Pard6a, Esam, Epcam, Tjap1, Ank3, Cldn34b4, Ccnd1, Synpo, Ash1l,
Rap2c, Amotl1, Lim2, Plxdc1, Nphp4, Wnk3, Amotl2, Marveld3, Samt2b, Pals1, Rigi, Sapcd2, Cldn34b2, Cldn34b1, Mxra8, Samt2, Popdc1, Tmem114, Cldn34c3, Samt1d, Ctnnd1, Lin7b, Cyth4, Ocel1, Cdk4,
Sipa1l3, Tacstd2, Mpdz, Pard6g, Amot, Wnk4, Rab13, Pard6b, Frmd4b, Cgn, Sympk, Rpgrip1l, Prkcz, Ubn1, Epb41l4b, Clmp

GO term: tight junction
A cell-cell junction that seals cells together in an epithelium in a way that prevents even small molecules from leaking from one side of the sheet to the other.
Identifier: GO:0070160
Synonyms: occluding cell junction; occluding junction
Parent terms: is a cell-cell junction
Child terms with annotated genes: septate junction (2); bicellular tight junction (155); tricellular tight junction (4)
